GO0017145 stem cell division
Mus musculus, miEAA, miRWalk GO mature

microRNAs (14):
- mmu-miR-134-5p
- mmu-miR-136-5p
- mmu-miR-149-5p
- mmu-miR-15a-5p
- mmu-miR-181a-5p
- mmu-miR-26a-5p
- mmu-miR-296-5p
- mmu-miR-297a-5p
- mmu-miR-301b-3p
- mmu-miR-324-3p
- mmu-miR-425-5p
- mmu-miR-470-5p
- mmu-miR-541-5p
- mmu-miR-7b-5p
